Set: CTCF_BE2C_hg19_1 (part 3 of 3)
Species: Homo sapiens
Database: Harmonizome dataset ENCODE Transcription Factor Binding Site Profiles
Set type: transcription factor binding site profile
Association: gene-transcription factor binding site profile associations by binding of transcription factor near transcription start site of gene in cell line
Measurement: transcription factor DNA-binding by ChIP-seq

Genes, continued:
PRKCSH, PRKCZ, PRKD1, PRKD2, PRLHR, PRMT1, PRMT2, PRMT2IP, PRMT3, PRMT5, PRMT6, PRMT7, PRND, PRNT, PROB1, PRODH, PROKR1, PROS1, PROSER3, PROX1, PROZ, PRP4K, PRPF18, PRPF38A, PRPF38B,
PRPF4, PRPF40A, PRPF40B, PRPF6, PRPH, PRPS1, PRPSAP1, PRR12, PRR14, PRR14L, PRR16, PRR23B, PRR23C, PRR34, PRR35, PRR5, PRR5-ARHGAP8, PRR7, PRRC2C, PRRT1, PRRT4, PRSS12, PRSS27, PRSS30P, PRSS33,
PRSS35, PRSS48, PRSS50, PRSS56, PRTFDC1, PRTG, PRUNE1, PSAT1, PSCA, PSD3, PSEN2, PSENEN, PSG1, PSG10P, PSG11, PSG2, PSG3, PSG5, PSG6, PSG8, PSG9, PSIP1, PSMA3, PSMA3-AS1, PSMA4,
PSMA7, PSMB4, PSMB5, PSMB7, PSMB8, PSMC3IP, PSMC4, PSMC5, PSMC6, PSMD1, PSMD11, PSMD14, PSMD3, PSMD6, PSMD8, PSMD9, PSME2, PSME3IP1, PSMF1, PSMG2, PSMG3, PSMG4, PSORS1C2, PSPC1, PSRC1,
PSTK, PSTPIP2, PTAR1, PTBP1, PTBP3, PTCD2, PTDSS2, PTGDS, PTGER1, PTGER2, PTGES, PTGES2, PTGIR, PTGR1, PTGR2, PTGR3, PTGS2, PTH2, PTH2R, PTHLH, PTK2, PTK6, PTMA, PTMS, PTN,
PTP4A2, PTPN1, PTPN11, PTPN13, PTPN18, PTPN6, PTPN7, PTPN9, PTPRA, PTPRCAP, PTPRD, PTPRE, PTPRF, PTPRK, PTPRN, PTPRO, PTPRR, PTPRS, PTPRT, PTPRU, PTRH2, PTRHD1, PTTG1IP, PUDP, PUM2,
PURA, PUS7L, PUSL1, PVRIG, PWP1, PWWP2A, PWWP2B, PXDN, PXDNL, PXN, PXT1, PXYLP1, PYCARD, PYCR3, PYGB, PYGO1, PYGO2, PYM1, PYROXD1, PYY, QDPR, QNG1, QPCT, QPCTL, QRFP,
QRICH1, QSER1, QSOX1, QTRT1, R3HCC1, RAB11A, RAB11FIP1, RAB11FIP2, RAB11FIP3, RAB12, RAB13, RAB14, RAB1A, RAB1B, RAB21, RAB23, RAB24, RAB27A, RAB2B, RAB30, RAB32, RAB33A, RAB33B, RAB3A, RAB3IP,
RAB43, RAB4A, RAB5B, RAB5IF, RAB6A, RAB8A, RAB8B, RAB9A, RABAC1, RABEP1, RABEPK, RABGGTA, RABIF, RAC3, RAD1, RAD17, RAD51C, RAD51D, RAD51L3-RFFL, RAD52, RAD54B, RAD54L, RAD9B, RADIL, RAI1,
RALB, RALGAPA1, RALGAPA2, RALGAPB, RALGDS, RALYL, RAMP1, RAN, RANBP1, RANBP10, RANBP17, RANGAP1, RAP2C, RAPGEF3, RAPGEF6, RARS1, RASA4CP, RASAL1, RASAL2, RASD1, RASEF, RASGEF1B, RASGEF1C, RASGRP1, RASGRP2,
RASIP1, RASL11A, RASSF3, RASSF5, RASSF8, RAVER1, RAVER2, RB1CC1, RBBP5, RBBP6, RBCK1, RBIS, RBKS, RBL1, RBM10, RBM12, RBM12B, RBM12B-AS1, RBM15, RBM15B, RBM17, RBM18, RBM19, RBM22, RBM25,
RBM26, RBM26-AS1, RBM3, RBM34, RBM39, RBM4, RBM45, RBM46, RBM48, RBM4B, RBM7, RBM8A, RBMS3, RBPJ, RBPJL, RBPMS, RCAN2, RCCD1, RCOR1, RCOR2, RCOR3, RDH10, RDH5, REEP2, REEP4,
REEP5, REL, RELCH, RELL2, RELN, RELT, REPS1, RERG, RESF1, RET, RETREG2, RETREG3, REV1, REX1BD, REXO1, REXO2, REXO4, RFC2, RFESD, RFFL, RFK, RFLNA, RFPL2, RFPL3, RFXAP,
RGCC, RGL2, RGMA, RGMB, RGPD5, RGPD8, RGS10, RGS2, RGS20, RGS3, RGS4, RGS8, RGS9, RHBDD2, RHBDL3, RHCG, RHEB, RHEBL1, RHNO1, RHOBTB3, RHOC, RHOF, RHOG, RHOJ, RHOQ,
RHOT1, RHOT2, RHOV, RHPN2, RIBC2, RIC1, RIC3, RIC8B, RICTOR, RIDA, RIF1, RIGI, RILP, RILPL1, RILPL2, RIMS1, RIMS2, RIMS3, RIN1, RINL, RINT1, RIOK1, RIOK2, RIOX2, RIPK4,
RIPOR3, RIPPLY2, RIT1, RLF, RLIM, RMDN1, RMI1, RMRP, RNASE4, RNASE7, RNASEH2C, RND1, RND2, RND3, RNF112, RNF122, RNF123, RNF126, RNF139, RNF141, RNF144A, RNF146, RNF150, RNF168, RNF170,
RNF207, RNF214, RNF215, RNF216, RNF216P1, RNF217-AS1, RNF224, RNF24, RNF31, RNF34, RNF39, RNF40, RNF41, RNF43, RNF44, RNF7, RNFT2, RNGTT, RNLS, RNPC3, RNPEP, RNU11, RNU12, RNU4ATAC, RNU5D-1,
RNU5E-1, RO60, ROBO1, ROBO2, ROBO3, ROBO4, ROM1, ROMO1, ROR1, ROR2, RORA, RORC, RP1L1, RP9, RP9P, RPAP3, RPGR, RPH3A, RPIA, RPL10, RPL10A, RPL10L, RPL11, RPL12, RPL13A,
RPL13AP5, RPL15, RPL18, RPL18A, RPL22L1, RPL23A, RPL23AP82, RPL24, RPL26, RPL26L1, RPL27, RPL29, RPL3, RPL32, RPL32P3, RPL35, RPL35A, RPL36, RPL36A, RPL36A-HNRNPH2, RPL36AL, RPL38, RPL39, RPL39L, RPL3L,
RPL41, RPL5, RPL7, RPL7A, RPL7L1, RPL9, RPLP0, RPLP2, RPN2, RPP14, RPP25, RPP25L, RPP30, RPP40, RPRD2, RPRM, RPRML, RPS14, RPS15, RPS19, RPS19BP1, RPS2, RPS20, RPS21, RPS26,
RPS27L, RPS28, RPS29, RPS3, RPS3A, RPS4X, RPS5, RPS6KA2, RPS6KA5, RPS6KA6, RPS6KB1, RPS6KC1, RPS7, RPS7P5, RPSA, RPUSD2, RPUSD4, RRAD, RRAGA, RRAGB, RRAGD, RRBP1, RREB1, RRH, RRM1,
RRM2, RRM2B, RRP1, RRP8, RRP9, RRS1, RSAD1, RSBN1, RSBN1L, RSF1, RSKR, RSL24D1, RSPH1, RSPH3, RSPH4A, RSPO2, RSPRY1, RSRC1, RSRP1, RTBDN, RTCB, RTF1, RTL1, RTL10, RTL8A,
RTL9, RTN3, RTN4, RTN4R, RTN4RL1, RTN4RL2, RTP3, RUBCN, RUFY1, RUFY2, RUFY4, RUNDC1, RUNX1T1, RUSC1-AS1, RUSC2, RUVBL2, RWDD1, RWDD3, RWDD4, RXFP3, RYR2, RYR3, S100A1, S100A14, S100A3,
S1PR1, S1PR2, S1PR3, SAA3P, SAAL1, SACK1D, SACM1L, SAE1, SALL4, SAMD1, SAMD10, SAMD15, SAMD4A, SAMD4B, SAMD5, SAMD8, SAMHD1, SAP30L, SAPCD2, SAR1A, SAR1B, SARAF, SARM1, SARS2, SART3,
SAT1, SATB2, SATL1, SAV1, SAXO4, SAXO5, SBDS, SBDSP1, SBF1, SCAF1, SCAF11, SCAF4, SCAF8, SCAI, SCAMP1, SCAMP3, SCAMP5, SCAND1, SCAP, SCARA5, SCARF2, SCARNA11, SCARNA16, SCARNA2, SCARNA20,
SCG2, SCG3, SCGB1C1, SCGB2A1, SCGB2A2, SCGB2B3P, SCGB3A2, SCMH1, SCML2, SCN2A, SCN3A, SCN3B, SCN5A, SCN8A, SCN9A, SCNM1, SCNN1A, SCNN1G, SCO1, SCO2, SCRIB, SCRN2, SCUBE2, SDAD1, SDC1,
SDC2, SDCBP, SDE2, SDF2L1, SDF4, SDHA, SDHAF3, SDHAP3, SDHC, SDHD, SDK1, SDK2, SDR39U1, SEBOX, SEC13, SEC14L1, SEC22A, SEC23A, SEC24B, SEC24B-AS1, SEC24C, SEC31A, SEC31B, SEC61A2, SEC62,
SECISBP2, SECISBP2L, SEH1L, SELENOM, SELENON, SELENOS, SELENOT, SELENOV, SELL, SEMA3C, SEMA3E, SEMA3F, SEMA3G, SEMA4C, SEMA5A, SEMA5B, SEMA6A, SEMA6B, SENP1, SENP3, SENP3-EIF4A1, SENP5, SENP7, SEPHS2, SEPT5-GP1BB,
SEPTIN12, SEPTIN2, SEPTIN4, SEPTIN6, SEPTIN7, SEPTIN7P2, SEPTIN8, SEPTIN9, SERF2, SERHL2, SERINC3, SERINC5, SERPIND1, SERPINE1, SERPINE2, SERPINI1, SERTAD1, SERTAD2, SERTAD3, SESN3, SETBP1, SETD1A, SETD2, SETD3, SETD7,
SETDB1, SETDB2, SEZ6L, SEZ6L2, SF1, SF3A2, SF3A3, SFI1, SFMBT2, SFN, SFR1, SFRP4, SFT2D3, SFTPA1, SFTPA2, SFXN2, SFXN3, SGCE, SGCZ, SGF29, SGK1, SGMS1, SGO2, SGPL1, SGPP1,
SGSM2, SGSM3, SGTA, SH2B1, SH2B2, SH2B3, SH2D2A, SH2D3A, SH2D4A, SH2D5, SH3BGR, SH3BGRL3, SH3BP5L, SH3GL1, SH3GL3, SH3GLB1, SH3GLB2, SH3KBP1, SH3PXD2A, SH3PXD2B, SH3RF1, SH3RF3, SHB, SHBG, SHC1,
SHC3, SHC4, SHCBP1, SHD, SHF, SHISA3, SHOC2, SHROOM1, SHTN1, SIAH2, SIDT1, SIGLECL1, SIK1, SIK2, SIK3, SIKE1, SINHCAF, SIPA1, SIPA1L3, SIRAL1, SIRT2, SIRT4, SIRT5, SIRT7, SIX5,
SIX6, SKIC3, SKIDA1, SKIL, SKP1, SLAIN2, SLC10A4, SLC10A7, SLC11A2, SLC12A2, SLC12A5, SLC12A6, SLC12A9, SLC13A5, SLC14A1, SLC14A2, SLC15A4, SLC16A1, SLC16A14, SLC16A2, SLC16A6, SLC16A9, SLC17A5, SLC18A1, SLC18B1,
SLC19A1, SLC19A2, SLC1A4, SLC1A5, SLC20A1, SLC22A11, SLC22A17, SLC22A23, SLC22A8, SLC23A3, SLC25A1, SLC25A10, SLC25A12, SLC25A15, SLC25A17, SLC25A18, SLC25A19, SLC25A22, SLC25A23, SLC25A24, SLC25A25, SLC25A28, SLC25A29, SLC25A32, SLC25A37,
SLC25A38, SLC25A39, SLC25A4, SLC25A42, SLC25A44, SLC25A45, SLC25A48, SLC25A5, SLC25A5-AS1, SLC25A51, SLC26A2, SLC26A4, SLC26A5, SLC26A6, SLC27A2, SLC27A4, SLC27A6, SLC28A2, SLC29A1, SLC29A2, SLC29A3, SLC2A10, SLC2A11, SLC2A13, SLC2A3,
SLC2A4, SLC2A4RG, SLC2A8, SLC30A1, SLC30A10, SLC30A4, SLC30A5, SLC30A7, SLC30A9, SLC31A2, SLC32A1, SLC33A1, SLC33A2, SLC34A1, SLC35A1, SLC35A5, SLC35B1, SLC35B2, SLC35B4, SLC35C1, SLC35D3, SLC35E2B, SLC35E4, SLC35F1, SLC35F2,
SLC35F3, SLC35G2, SLC36A1, SLC36A4, SLC37A1, SLC37A4, SLC38A10, SLC38A11, SLC38A2, SLC39A1, SLC39A13, SLC39A14, SLC39A8, SLC43A1, SLC43A2, SLC44A1, SLC44A2, SLC44A3, SLC46A1, SLC46A3, SLC48A1, SLC4A1, SLC4A1AP, SLC4A2, SLC4A4,
SLC4A8, SLC4A9, SLC50A1, SLC52A3, SLC5A10, SLC5A3, SLC5A5, SLC60A1, SLC60A2, SLC61A1, SLC66A1LP, SLC6A1, SLC6A15, SLC6A17, SLC6A2, SLC6A4, SLC6A6, SLC6A8, SLC6A9, SLC7A1, SLC7A14, SLC7A2, SLC7A6, SLC7A6OS, SLC7A7,
SLC9A1, SLC9A4, SLC9A7, SLC9A7P1, SLC9A8, SLC9B2, SLC9C1, SLCO3A1, SLCO4A1, SLCO4C1, SLEAR, SLFNL1, SLIRP, SLIRP-OT1, SLIT2, SLIT3, SLITRK2, SLITRK5, SLITRK6, SLMO2-ATP5E, SLTM, SLURP1, SLX4IP, SMAD1, SMAD2,
SMAD4, SMAD7, SMAGP, SMAP1, SMARCA1, SMARCC2, SMARCD1, SMC1B, SMC4, SMCO4, SMCP, SMG5, SMG7, SMG7-AS1, SMIM11, SMIM12, SMIM13, SMIM14, SMIM29, SMIM3, SMIM45, SMIM5, SMIM7, SMIM8, SMNDC1,
SMOC1, SMPD2, SMPD3, SMPD4, SMPDL3A, SMPX, SMS, SMTN, SMTNL2, SMUG1, SMYD2, SMYD3, SMYD5, SNAI1, SNAI2, SNAI3, SNAP91, SNAPC1, SNAPC3, SNAPC4, SNAPC5, SNAPIN, SNAR-C4, SNAR-E, SNAR-F,
SNAR-G1, SNAR-G2, SNAR-H, SNAR-I, SNCA, SNCB, SNHG11, SNHG12, SNHG20, SNHG4, SNHG5, SNHG7, SNHG9, SNORA10, SNORA13, SNORA14A, SNORA16A, SNORA17A, SNORA17B, SNORA24, SNORA33, SNORA38, SNORA44, SNORA50C, SNORA52,
SNORA6, SNORA61, SNORA64, SNORA70, SNORA71D, SNORA71E, SNORA78, SNORA7A, SNORA80B, SNORA84, SNORC, SNORD100, SNORD101, SNORD104, SNORD111B, SNORD115-47, SNORD115-48, SNORD116-3, SNORD116-9, SNORD124, SNORD126, SNORD139, SNORD15A, SNORD15B, SNORD1C,
SNORD24, SNORD32A, SNORD33, SNORD34, SNORD35A, SNORD36A, SNORD36B, SNORD36C, SNORD42A, SNORD42B, SNORD43, SNORD4A, SNORD4B, SNORD50A, SNORD50B, SNORD54, SNORD60, SNORD74, SNORD75, SNORD8, SNORD83A, SNORD83B, SNORD93, SNRK, SNRNP25,
SNRNP35, SNRPC, SNRPD1, SNRPD2, SNRPD3, SNRPE, SNRPF, SNTA1, SNTG1, SNU13, SNUPN, SNW1, SNX1, SNX13, SNX14, SNX15, SNX16, SNX17, SNX18, SNX19, SNX2, SNX22, SNX25, SNX29P1, SNX3,
SNX33, SNX5, SNX7, SOAT1, SOBP, SOCS1, SOCS2, SOCS3, SOCS5, SOD2, SOFU1, SORBS3, SORCS1, SORCS2, SORCS3, SORD, SORL1, SORT1, SOS1, SOS2, SOST, SOX10, SOX11, SOX12, SOX13,
SOX15, SOX17, SOX21, SOX7, SOX9, SP1, SP4, SP5, SP8, SPACDR, SPAG1, SPAG16, SPAG17, SPAG4, SPAG8, SPAG9, SPART-AS1, SPAST, SPATA17, SPATA2, SPATA20, SPATA24, SPATA2L, SPATA31E1, SPATA32,
SPATA6L, SPATA7, SPATS2, SPATS2L, SPC24, SPDL1, SPECC1, SPECC1L, SPEF1, SPEF2, SPEG, SPG11, SPG7, SPHK1, SPHK2, SPICE1, SPIDR, SPIN1, SPINK2, SPMIP4, SPMIP8, SPNS1, SPOCD1, SPOCK1, SPOCK3,
SPOUT1, SPP1, SPR, SPRED1, SPRING1, SPRR1B, SPRTN, SPRY1, SPRY2, SPRY4, SPRYD4, SPRYD7, SPSB2, SPSB3, SPSB4, SPTAN1, SPTB, SPTBN4, SPTBN5, SPTLC2, SPTSSB, SQOR, SRA1, SRBD1, SRC,
SRCIN1, SRD5A1, SRD5A3, SREBF2, SREK1IP1, SRF, SRFBP1, SRGAP1, SRGAP3, SRM, SRP54, SRP9, SRPK2, SRPK3, SRPX, SRRM3, SRRM4, SRRT, SRSF1, SRSF10, SRSF2, SRSF3, SRSF4, SRSF7, SRSF8,
SRSF9, SRXN1, SS18L1, SSBP1, SSBP3, SSBP4, SSH1, SSH2, SSMEM1, SSNA1, SSR3, SSTR1, SSTR5, SSU72, SSX2IP, ST13, ST13P4, ST3GAL2, ST3GAL5, ST3GAL6, ST6GAL1, ST6GALNAC2, ST6GALNAC4, ST6GALNAC5, ST7L,
ST8SIA1, ST8SIA4, STAB2, STAG1, STAG2, STAG3L4, STAM2, STAMBP, STAMBPL1, STARD10, STARD13, STARD3, STARD3NL, STAT1, STAT2, STAT5B, STAT6, STAU2, STBD1, STC1, STC2, STEAP1, STEAP1B, STEAP2, STIM1,
STIM2, STIP1, STK10, STK11, STK11IP, STK16, STK17A, STK17B, STK25, STK3, STK32A, STK32B, STK38L, STK39, STK4, STMP1, STN1, STOML1, STOML2, STOX2, STPG1, STPG2, STRA13, STRA8, STRADB,
STRAP, STRIP2, STT3B, STUB1, STUM, STX10, STX16, STX16-NPEPL1, STX18, STX1B, STX2, STX3, STX8, STXBP1, STXBP3, STXBP4, STYK1, STYXL1, SUCO, SUDS3, SUFU, SUGCT, SUGP1, SUGP2, SUGT1,
SUGT1P3, SULF2, SULT6B1, SUMF2, SUMO2, SUN1, SUN5, SUOX, SUPT3H, SUPT7L, SUSD2, SUSD6, SV2B, SVIL, SVIP, SWAP70, SYBU, SYCE3, SYCP2L, SYK, SYMPK, SYN1, SYN2, SYN3, SYNGAP1,
SYNGR4, SYNJ2, SYNM, SYNPO2, SYNRG, SYS1, SYS1-DBNDD2, SYT1, SYT11, SYT12, SYT17, SYT7, SYT8, SYTL2, TAB1, TACR1, TACR2, TACR3, TADA1, TADA2A, TADA2B, TAF10, TAF12, TAF13, TAF15,
TAF1A, TAF1B, TAF1C, TAF1D, TAF3, TAF5, TAF6L, TAF7, TAF9, TAFA2, TAFA3, TAFA4, TAGAP, TAGLN, TALDO1, TAMM41, TANC1, TANGO6, TARBP1, TARBP2, TARS2, TARS3, TAS1R1, TAS2R19, TAS2R38,
TASOR2, TASP1, TATDN1, TATDN3, TAX1BP1, TBC1D10A, TBC1D10B, TBC1D10C, TBC1D14, TBC1D16, TBC1D19, TBC1D2, TBC1D20, TBC1D21, TBC1D22B, TBC1D24, TBC1D25, TBC1D2B, TBC1D4, TBC1D7, TBC1D8, TBC1D9, TBC1D9B, TBCA, TBCC,
TBCE, TBCK, TBL2, TBPL1, TBR1, TBX1, TBX10, TBX18, TBX21, TBX3, TBX6, TBXAS1, TCAF1, TCAM1P, TCAP, TCEA2, TCEAL1, TCERG1, TCF12, TCF24, TCF7L1, TCFL5, TCHP, TCN2, TCP11,
TCTN3, TDG, TDP1, TDP2, TDRD3, TDRD5, TDRD7, TDRKH, TEAD2, TEC, TECTA, TEDC1, TEDDM1, TEF, TEKT4, TELO2, TEN1, TEN1-CDK3, TENM4, TENT5A, TEPSIN, TERC, TESC, TESK1, TET2,
TEX14, TEX19, TEX22, TEX26, TEX261, TEX264, TEX55, TFAM, TFAP2C, TFAP4, TFE3, TFEB, TFG, TFIP11, TFRC, TGFA, TGFB1, TGFB1I1, TGFB2, TGFB3, TGIF2-RAB5IF, TGM2, TGS1, TH, THADA,
THAP10, THAP11, THAP2, THAP8, THAP9, THBS1, THBS3, THEM4, THEM6, THOC1, THOC2, THOC5, THOC6, THRAP3, THRB, THSD1P1, THSD7A, THUMPD1, THYN1, TIAL1, TIAM1, TIGD1, TIGD2, TIGD3, TIGD4,
TIGD5, TIGD6, TIGD7, TIMCC, TIMELESS, TIMM13, TIMM22, TIMM44, TIMM8B, TIMM9, TIMP2, TIMP3, TINCR, TINF2, TIPARP, TIPARP-AS1, TIPE2, TIPRL, TIRAP, TJP1, TK1, TK2, TLCD1, TLCD3B, TLCD4-RWDD3,
TLCD5, TLE1, TLE3, TLE6, TLL2, TLN1, TLN2, TLNRD1, TLR1, TLR10, TLR3, TLR5, TLR6, TLX1, TLX1NB, TM2D2, TM2D3, TM4SF18, TM4SF20, TM7SF2, TM7SF3, TMA16, TMBIM1, TMBIM4, TMBIM6,
TMC7, TMCC2, TMCO1, TMCO4, TMCO6, TMED1, TMED3, TMED7, TMED7-TICAM2, TMED8, TMEFF1, TMEFF2, TMEM102, TMEM105, TMEM106A, TMEM106B, TMEM106C, TMEM109, TMEM114, TMEM116, TMEM120A, TMEM120B, TMEM121, TMEM121B, TMEM123,
TMEM127, TMEM128, TMEM130, TMEM131L, TMEM132E, TMEM132E-DT, TMEM134, TMEM135, TMEM141, TMEM143, TMEM144, TMEM145, TMEM14A, TMEM150C, TMEM158, TMEM161A, TMEM167A, TMEM167B, TMEM168, TMEM170A, TMEM175, TMEM179B, TMEM18, TMEM181, TMEM184A,
TMEM184C, TMEM185A, TMEM185B, TMEM192, TMEM200B, TMEM201, TMEM204, TMEM205, TMEM208, TMEM209, TMEM216, TMEM217, TMEM219, TMEM221, TMEM229A, TMEM229B, TMEM230, TMEM231, TMEM232, TMEM242, TMEM243, TMEM250, TMEM255A, TMEM255B, TMEM259,
TMEM260, TMEM263, TMEM266, TMEM267, TMEM272, TMEM31, TMEM33, TMEM38A, TMEM39A, TMEM39B, TMEM41A, TMEM41B, TMEM42, TMEM43, TMEM44, TMEM45A, TMEM50B, TMEM51, TMEM51-AS1, TMEM60, TMEM63B, TMEM63C, TMEM64, TMEM65, TMEM68,
TMEM70, TMEM74B, TMEM79, TMEM80, TMEM82, TMEM92, TMEM95, TMOD1, TMOD4, TMPO, TMPRSS9, TMSB15A, TMSB15B, TMT1B, TMTC2, TMTC4, TMX1, TMX4, TNFAIP2, TNFAIP3, TNFAIP8, TNFAIP8L2-SCNM1, TNFRSF10A, TNFRSF10A-DT, TNFRSF10C,
TNFRSF10D, TNFRSF12A, TNFRSF13C, TNFRSF14, TNFRSF19, TNFRSF21, TNFRSF6B, TNFSF13B, TNIK, TNIP2, TNNI2, TNNT2, TNNT3, TNR, TNRC18, TNS1, TNS2, TNS3, TNS4, TOM1, TOM1L1, TOMM20L, TOMM22, TOMM40L, TOMM6,
TOMM7, TOMM70, TONSL, TOP1MT, TOP2A, TOPBP1, TOPORS, TOR1AIP1, TOR2A, TOX, TOX3, TOX4, TP53, TP53BP1, TP53BP2, TP53I11, TP53I13, TP53I3, TP53INP2, TP53RK, TPBG, TPCN1, TPCN2, TPD52, TPD52L1,
TPD52L2, TPGS1, TPGS2, TPH2, TPI1, TPM1, TPM4, TPMT, TPPP3, TPR, TPRA1, TPRG1L, TPST1, TPT1, TPTE2P1, TPTE2P6, TRA2A, TRA2B, TRABD2A, TRADD, TRAF1, TRAF2, TRAF6, TRAF7, TRAK2,
TRAM1, TRAM1L1, TRAM2, TRANK1, TRAPPC10, TRAPPC11, TRAPPC12, TRAPPC13, TRAPPC14, TRAPPC2L, TRAPPC3, TRAPPC5, TRAPPC6A, TRAPPC6B, TRAPPC8, TRAPPC9, TRDMT1, TREH, TRERF1, TREX1, TRH, TRIB1, TRIB2, TRIB3, TRIL,
TRIM13, TRIM14, TRIM17, TRIM23, TRIM24, TRIM29, TRIM3, TRIM33, TRIM37, TRIM4, TRIM41, TRIM45, TRIM46, TRIM47, TRIM5, TRIM52, TRIM58, TRIM59, TRIM61, TRIM65, TRIM67, TRIM8, TRIM9, TRIO, TRIOBP,
TRIP10, TRIP4, TRIP6, TRIR, TRMO, TRMT10A, TRMT10B, TRMT11, TRMT112, TRMT13, TRMT2A, TRNAU1AP, TRO, TRPC3, TRPC4, TRPC4AP, TRPC7, TRPM7, TRPV2, TRRAP, TRUB2, TSACC, TSC2, TSC22D1, TSC22D2,
TSC22D3, TSC22D4, TSEN2, TSEN34, TSEN54, TSFM, TSGA10, TSHR, TSLIG3A, TSLIG3B, TSLIG3C, TSLP, TSNAXIP1, TSPAN12, TSPAN14, TSPAN15, TSPAN16, TSPAN17, TSPAN33, TSPAN5, TSPAN6, TSPAN7, TSPOAP1, TSPYL1, TSPYL3,
TSPYL6, TSR1, TSR2, TSSC4, TSSK3, TSSK6, TST, TTBK2, TTC13, TTC14, TTC19, TTC21B, TTC27, TTC28-AS1, TTC31, TTC33, TTC34, TTC39B, TTC5, TTC7A, TTC7B, TTC9B, TTF1, TTF2, TTLL1,
TTLL11, TTLL12, TTLL13, TTLL3, TTLL4, TTPAL, TUBA1A, TUBA1B, TUBB2A, TUBB2B, TUBB3, TUBB4B, TUBBP5, TUBD1, TUBE1, TUBG1, TUBGCP2, TUBGCP3, TUBGCP4, TUBGCP5, TUBGCP6, TUFM, TUFT1, TUG1, TULP2,
TUSC1, TWF1, TWF2, TWIST1, TWSG1, TXNDC16, TXNDC9, TXNL4A, TXNRD1, TXNRD2, TYRO3, TYSND1, TYW1, TYW1B, TYW2, TYW3, TYW5, U2AF1, U2AF1L4, U2AF2, U2SURP, UBA6, UBAC1, UBAC2, UBAC2-AS1,
UBALD1, UBAP2, UBC, UBE2A, UBE2D1, UBE2D4, UBE2E3, UBE2F, UBE2F-SCLY, UBE2G1, UBE2G2, UBE2H, UBE2K, UBE2L6, UBE2O, UBE2Q1, UBE2Q2, UBE2Q2P1, UBE2R2, UBE2S, UBE2W, UBE3A, UBE3D, UBE4B, UBFD1,
UBIAD1, UBL7, UBN1, UBN2, UBOX5, UBP1, UBQLN1, UBQLN2, UBQLN4, UBR2, UBR7, UBTD2, UBTF, UBXN1, UBXN2B, UBXN4, UCHL1, UCHL3, UCHL5, UCK1, UCK2, UCKL1, UCN, UCN2, UCP2,
UFD1, UFSP1, UFSP2, UGDH, UGP2, UGT1A5, UHMK1, UHRF1, UIMC1, ULBP1, ULBP3, ULK2, ULK3, UMODL1-AS1, UNC13B, UNC13D, UNC45A, UNC5B, UNC5C, UNC5CL, UNC79, UNC80, UNK, UNKL, UPF1,
UPF3A, UPK2, UPK3A, UQCC2, UQCC4, UQCC6, UQCR11, UQCRB, UQCRC1, UQCRH, UQCRQ, URGCP, USB1, USF1, USF2, USF3, USH1G, USO1, USP1, USP12, USP13, USP15, USP16, USP2, USP21,
USP22, USP25, USP27X, USP3, USP36, USP37, USP38, USP4, USP42, USP47, USP48, USP5, USP51, USP53, USPL1, UTP14C, UTP23, UTP25, UTP3, UTP6, UVRAG, UVSSA, VAMP1, VAMP4, VANGL2,
VASN, VASP, VAV2, VAV3, VBP1, VCAN, VCF2, VCL, VCP, VDAC1, VDR, VEGFA, VEGFC, VEGFD, VEZF1, VEZT, VIM, VIPAS39, VIRMA, VIT, VKORC1, VLDLR, VMA22, VMO1, VMP1,
VN1R2, VNN1, VNN3P, VPS11, VPS13A, VPS13C, VPS13D, VPS18, VPS25, VPS26A, VPS29, VPS33A, VPS35, VPS35L, VPS36, VPS37A, VPS37D, VPS41, VPS45, VPS4A, VPS8, VSIR, VSNL1, VSTM2A, VSTM2B,
VSTM2L, VSTM5, VSX1, VTA1, VTI1A, VTI1B, VTN, VTRNA1-1, VTRNA1-2, VWA5B2, VWC2L, VWCE, VWDE, WAC, WAPL, WARS1, WARS2, WASF1, WASHC4, WASL, WBP2, WBP4, WDFY2, WDFY3, WDFY3-AS2,
WDR18, WDR19, WDR25, WDR26, WDR3, WDR33, WDR36, WDR38, WDR41, WDR44, WDR45, WDR45B, WDR5, WDR5B, WDR6, WDR62, WDR70, WDR73, WDR74, WDR75, WDR82, WDR86, WDR87, WDR88, WDR89,
WDR90, WFDC10A, WFDC3, WFDC6, WFDC9, WHAMM, WHRN, WIF1, WIPF1, WIPF2, WLS, WNK1, WNT1, WNT10B, WNT11, WNT2B, WNT4, WNT7A, WNT7B, WNT8A, WNT9A, WRAP73, WRNIP1, WSCD1, WSCD2,
WT1, WT1-AS, WTAP, WWC1, WWC2, WWC2-AS2, WWOX, XCL1, XDH, XKR5, XKR6, XKR9, XPNPEP1, XPNPEP3, XPO5, XPOT, XPR1, XRCC4, XRCC5, XRCC6, XRN2, XTBD1, XXYLT1, XYLB, YAF2,
YARS2, YBEY, YBX2, YDJC, YIPF5, YIPF6, YJU2, YKT6, YLPM1, YME1L1, YOD1, YPEL2, YPEL5, YTHDC2, YTHDF1, YTHDF2, YWHAG, YWHAZ, YY1, ZACN, ZAR1L, ZBBX, ZBED11, ZBED3, ZBED4,
ZBTB11, ZBTB21, ZBTB25, ZBTB26, ZBTB33, ZBTB34, ZBTB37, ZBTB39, ZBTB42, ZBTB45, ZBTB46, ZBTB48, ZBTB7B, ZC3H10, ZC3H12C, ZC3H13, ZC3H14, ZC3H7A, ZC3H7B, ZC3HAV1, ZC3HAV1L, ZC4H2, ZCCHC10, ZCCHC12, ZCCHC18,
ZCCHC3, ZCCHC4, ZCCHC7, ZCCHC8, ZCCHC9, ZCWPW1, ZDHHC1, ZDHHC11, ZDHHC12, ZDHHC13, ZDHHC16, ZDHHC18, ZDHHC2, ZDHHC22, ZDHHC4, ZDHHC5, ZDHHC6, ZDHHC7, ZDHHC8, ZDHHC8BP, ZEB1, ZEB1-AS1, ZEB2, ZEB2-AS1, ZFAND2B,
ZFAND4, ZFAND5, ZFAND6, ZFAT, ZFC3H1, ZFHX3, ZFP14, ZFP36L1, ZFP36L2, ZFP42, ZFP62, ZFP64, ZFP91, ZFP91-CNTF, ZFPM2, ZFTA, ZFTRAF1, ZFX, ZFYVE16, ZFYVE28, ZFYVE9, ZGPAT, ZGRF1, ZHX1, ZHX1-C8orf76,
ZHX2, ZIK1, ZKSCAN1, ZKSCAN2, ZMAT2, ZMIZ1, ZMYM2, ZMYM3, ZMYM5, ZMYND10, ZNF100, ZNF112, ZNF114, ZNF134, ZNF138, ZNF14, ZNF140, ZNF142, ZNF148, ZNF165, ZNF180, ZNF184, ZNF185, ZNF20, ZNF202,
ZNF205, ZNF212, ZNF219, ZNF22, ZNF22-AS1, ZNF221, ZNF225, ZNF23, ZNF230, ZNF234, ZNF25, ZNF250, ZNF251, ZNF254, ZNF256, ZNF260, ZNF263, ZNF266, ZNF268, ZNF274, ZNF277, ZNF280B, ZNF280C, ZNF281, ZNF282,
ZNF284, ZNF292, ZNF3, ZNF317, ZNF319, ZNF322, ZNF324, ZNF335, ZNF337, ZNF33A, ZNF34, ZNF341, ZNF346, ZNF354A, ZNF354B, ZNF354C, ZNF367, ZNF37A, ZNF383, ZNF384, ZNF385A, ZNF385D, ZNF391, ZNF398, ZNF416,
ZNF417, ZNF419, ZNF425, ZNF429, ZNF432, ZNF433, ZNF436, ZNF436-AS1, ZNF438, ZNF440, ZNF442, ZNF443, ZNF445, ZNF449, ZNF460, ZNF462, ZNF483, ZNF487, ZNF490, ZNF491, ZNF502, ZNF503, ZNF503-AS1, ZNF503-AS2, ZNF511,
ZNF512, ZNF525, ZNF526, ZNF528, ZNF540, ZNF544, ZNF548, ZNF551, ZNF552, ZNF554, ZNF555, ZNF559, ZNF559-ZNF177, ZNF560, ZNF564, ZNF566, ZNF568, ZNF570, ZNF572, ZNF573, ZNF575, ZNF576, ZNF578, ZNF580, ZNF582,
ZNF584, ZNF585A, ZNF585B, ZNF592, ZNF593, ZNF594, ZNF598, ZNF605, ZNF607, ZNF608, ZNF611, ZNF613, ZNF616, ZNF618, ZNF620, ZNF627, ZNF638, ZNF639, ZNF646, ZNF649, ZNF652, ZNF655, ZNF664, ZNF664-RFLNA, ZNF668,
ZNF670, ZNF670-ZNF695, ZNF674, ZNF681, ZNF684, ZNF687, ZNF69, ZNF691, ZNF692, ZNF697, ZNF7, ZNF70, ZNF700, ZNF701, ZNF702P, ZNF703, ZNF706, ZNF737, ZNF74, ZNF746, ZNF747, ZNF75A, ZNF75D, ZNF76, ZNF761,
ZNF763, ZNF764, ZNF765, ZNF766, ZNF767P, ZNF768, ZNF770, ZNF771, ZNF772, ZNF775, ZNF777, ZNF778, ZNF781, ZNF783, ZNF785, ZNF786, ZNF787, ZNF788P, ZNF789, ZNF79, ZNF791, ZNF799, ZNF800, ZNF804A, ZNF805,
ZNF808, ZNF814, ZNF815P, ZNF821, ZNF827, ZNF829, ZNF83, ZNF830, ZNF833P, ZNF839, ZNF841, ZNF843, ZNF862, ZNF878, ZNF883, ZNF90, ZNF92, ZNHIT1, ZNHIT2, ZNHIT6, ZNRD2, ZNRF1, ZNRF2, ZPBP, ZRANB2,
ZSCAN10, ZSCAN12, ZSCAN12P1, ZSCAN2, ZSCAN20, ZSCAN21, ZSCAN23, ZSCAN25, ZSCAN29, ZSWIM6, ZSWIM7, ZSWIM8, ZW10, ZXDB, ZXDC, ZYG11A, ZYX, ZZZ3
